vacuolar acidification (GO:0007035)
Saccharomyces cerevisiae, YeastEnrichr library GO Biological Process 2018

Set type: genes annotated to a Gene Ontology biological process

Genes (27):
- VMA3 (H(+)-transporting V0 sector ATPase subunit c)
- VMA2 (H(+)-transporting V1 sector ATPase subunit B)
- VMA10 (H(+)-transporting V1 sector ATPase subunit G)
- VMA11 (H(+)-transporting V0 sector ATPase subunit c')
- RAV1 (Rav1p)
- VMA22 (Vma22p)
- VPS45 (Vps45p)
- STV1 (H(+)-transporting V0 sector ATPase subunit a)
- VMA16 (H(+)-transporting V0 sector ATPase subunit c'')
- VPS3 (CORVET complex subunit VPS3)
- RRG1 (Rrg1p)
- SKP1 (SCF ubiquitin ligase subunit SKP1)
- PFK2 (6-phosphofructokinase subunit beta)
- VMA4 (H(+)-transporting V1 sector ATPase subunit E)
- VMA13 (H(+)-transporting V1 sector ATPase subunit H)
- DBF2 (serine/threonine-protein kinase DBF2)
- NHX1 (bifunctional K:H/Na:H antiporter NHX1)
- VMA8 (H(+)-transporting V1 sector ATPase subunit D)
- MEH1 (Meh1p)
- VPH1 (H(+)-transporting V0 sector ATPase subunit a)
- VMA7 (H(+)-transporting V1 sector ATPase subunit F)
- VMA1 (H(+)-transporting V1 sector ATPase subunit A)
- VMA9 (H(+)-transporting V0 sector ATPase subunit e)
- VMA5 (H(+)-transporting V1 sector ATPase subunit C)
- VPH2 (Vph2p)
- VMA6 (H(+)-transporting V0 sector ATPase subunit d)
- RAV2 (Rav2p)
